Set: Lung v1-L2-CD8+ Memory/Effector T
Species: Homo sapiens
Database: Enrichr library Azimuth 2023
Set type: marker genes of a cell type
Resource: https://azimuth.hubmapconsortium.org/

Genes (9):
CD3E, TC2N, CCL5, IL32, CST7, NKG7, RPL34, CD8A, IL7R
